Gene list: HP_ATELECTASIS
Species: Homo sapiens
Database: MSigDB 2026.2.Hs, Human Phenotype Ontology
Description: Atelectasis. Collapse of part of a lung associated with absence of inflation (air) of that part. [https://orcid.org/0000-0002-0736-9199]
Exact source: HP:0100750

Members (87):
GINS3, ZMYND10, IKZF2, TTC12, COMT, DNAJB13, ODAD1, GP1BB, NKX2-1, OCRL, RSPH3, MCIDAS, DNAI2, ARVCF, SPEF2, DNAAF4, PLEC, RSPH1, CCDC40, RSPH4A, UFD1, SFTPC, HYDIN, CXCR4, SFTPB,
LTBP4, JMJD1C, TBX1, NME8, RREB1, HSPB8, ODAD4, GAS2L2, TSC2, CFAP300, DNAL1, NME5, LAMA2, STK36, DRC1, CCNO, CFAP54, CLXN, CCDC39, DNAAF11, DNAAF1, DNAH11, CFAP221, DNAH1, AGR2,
DNAAF5, ODAD3, RSPH9, SEC24C, CFAP298, DNAH9, TSC1, DNAH7, DNAAF19, DNAAF3, CFAP74, NEK10, OFD1, RIPK4, PAX3, ASAH1, ODAD2, STAT3, HIRA, DAW1, ABCA3, DNAAF6, FOXJ1, CYBB, DNAH5,
SPAG1, DRC4, DNAI1, RPGR, ESAM, TP73, B3GALT6, BRWD1, LRRC56, DRC2, DNAAF2, C1QB
